Gene set: transcriptional activator activity, RNA polymerase II transcription regulatory region sequence-specific binding (GO:0001228)
Species: Caenorhabditis elegans
Database: WormEnrichr library Coexpression Predicted GO Molecular Function 2018
Set type: genes predicted for the term from their co-expression with genes already linked to it

Genes (106):
- ceh-37 (Homeobox domain-containing protein;Homeobox protein ceh-37)
- efn-2 (Ephrin RBD domain-containing protein)
- cwn-1 (Protein Wnt-1)
- lsy-2 (Zinc finger protein lsy-2)
- egl-30 (Guanine nucleotide-binding protein subunit alpha)
- mps-2 (MiRP K channel accessory Subunit)
- F47G4.4 (WD_REPEATS_REGION domain-containing protein)
- aqp-2 (Aquaporin-9)
- alr-1 (Homeobox ARX homolog alr-1)
- rgs-1 (RGS domain-containing protein;Regulator of G-protein signaling rgs-1)
- cwn-2 (Protein Wnt-2)
- wdr-60 (WD Repeat protein)
- pat-9 (C2H2-type domain-containing protein;Zinc finger protein pat-9)
- cst-1 (Serine/threonine-protein kinase cst-1 37kDa subunit)
- ldb-1 (LIM domain-binding protein 1;LIM interaction domain-containing protein)
- rga-2 (Rho GTPase-activating protein 20)
- unc-130 (Forkhead box protein unc-130)
- atf-2 (Transcription factor atf-2)
- let-19 (Mediator of RNA polymerase II transcription subunit 13)
- scpl-3 (CTD small phosphatase-like protein 3;FCP1 homology domain-containing protein)
- nsy-4 (Clc-like protein)
- ceh-27 (Homeobox domain-containing protein)
- dyf-18 (Protein kinase domain-containing protein)
- ugt-50 (Putative UDP-glucuronosyltransferase ugt-50;UDP-glucuronosyltransferase;glucuronosyltransferase)
- dct-1 (NIP3 homolog)
- W03F9.4 (Choline/carnitine acyltransferase domain-containing protein)
- gldi-4 (ZZ-type domain-containing protein)
- dma-1 (LRRCT domain-containing protein)
- sup-12 (RRM domain-containing protein)
- unc-129 (BMP-like protein unc-129)
- pptr-1 (Serine/threonine-protein phosphatase 2A regulatory subunit pptr-1)
- ceh-31 (Homeobox protein ceh-31)
- dsh-1 (DiSHevelled related)
- ttx-1 (Homeobox protein ttx-1)
- dpy-27 (Chromosome condensation protein dpy-27)
- mls-2 (Homeobox protein mls-2)
- T10B5.4 (N-acetyltransferase domain-containing protein;aralkylamine N-acetyltransferase)
- hlh-14 (Helix-loop-helix protein 14)
- Y67D8C.9 (Aminopeptidase)
- lgg-2 (Protein lgg;Protein lgg-2)
- F14B4.1 (EGF-like domain-containing protein)
- asd-2 (K Homology domain-containing protein;RNA-binding protein asd-2)
- mig-2 (Ras-related C3 botulinum toxin substrate 1;Signal recognition particle protein)
- ceh-32 (Homeobox protein ceh-32)
- sfrp-1 (NTR domain-containing protein;Secreted frizzled-related protein 1;Secreted frizzled-related protein 5-like)
- ceh-30 (Homeobox protein ceh-30)
- W05H12.2 (pseudo)
- twf-2 (Twinfilin)
- cfz-2 (Frizzled-2)
- sym-2 (RNA-binding protein sym-2;RRM domain-containing protein)
- rhgf-2 (DH domain-containing protein)
- hst-3.2 (Sulfotransferase domain-containing protein)
- daf-19 (RFX-like transcription factor daf-19)
- syg-2 (Nephrin;Synaptogenesis protein syg-2)
- lin-39 (Homeobox protein lin-39)
- goa-1 (Guanine nucleotide-binding protein G(o) subunit alpha)
- C56E6.2 (Ras-related protein Rab-21)
- unc-86 (Transcription factor unc-86)
- unc-30 (Homeobox domain-containing protein;Homeobox protein unc-30)
- rabr-1 (RAB family)
- mig-10 (Abnormal cell migration protein 10)
- C17H11.6 (RBR-type E3 ubiquitin transferase)
- sox-2 (HMG box domain-containing protein;Transcription factor sox-2)
- madd-2 (E3 ubiquitin-protein ligase TRIM9)
- pha-4 (Defective pharyngeal development protein 4)
- unc-3 (Transcription factor unc-3)
- tth-1 (Thymosin beta)
- let-526 (ARID domain-containing protein)
- egl-46 (Transcription factor egl-46)
- eat-16 (RGS domain-containing protein;Regulator of G-protein signaling 7)
- epc-1 (Enhancer of polycomb-like protein)
- syd-1 (Rho GTPase-activating protein syd-1)
- ptp-3 (Tyrosine-protein phosphatase Lar-like;protein-tyrosine-phosphatase)
- atf-6 (Transcription factor atf-6 homolog)
- ceh-22 (Homeobox domain-containing protein;Homeobox protein ceh-22)
- ttyh-1 (Protein tweety homolog 1)
- arf-1 (ADP-ribosylation factor 1-like 2)
- ceh-16 (Homeobox protein engrailed-like ceh-16)
- cpd-2 (Peptidase M14 domain-containing protein)
- pros-1 (Homeobox protein prospero homolog 1)
- hmg-1.2 (High mobility group protein 1.2)
- his-71 (Histone H3.3 type 1)
- mec-8 (RRM domain-containing protein)
- hbl-1 (C2H2-type domain-containing protein;Hunchback-like protein)
- plr-1 (putative E3 ubiquitin-protein ligase plr-1)
- mbk-2 (Dual specificity tyrosine-phosphorylation-regulated kinase mbk-2)
- ceh-48 (One cut domain family member)
- syd-2 (Liprin-alpha)
- syd-9 (Zinc finger protein syd-9)
- marc-4 (RING-CH-type domain-containing protein)
- ceh-20 (Homeobox protein ceh-20)
- ags-3 (Activator of G protein signaling;TPR_REGION domain-containing protein;Tetratricopeptide repeat protein 28)
- ceh-36 (Homeobox protein ceh-36)
- ceh-34 (Homeobox protein ceh-34)
- elt-6 (Transcription factor elt-6)
- unc-115 (Actin-binding lim zn-finger protein limatin involved in axon guidance)
- ces-1 (C2H2-type domain-containing protein)
- exc-9 (Cysteine-rich protein 1)
- ebax-1 (SWIM-type domain-containing protein)
- jmjd-3.1 (JmjC domain-containing protein;Lysine-specific demethylase jmjd-3.1)
- fox-1 (Sex determination protein fox-1)
- eya-1 (Protein phosphatase eya-1)
- grdn-1 (Girdin homolog)
- flh-2 (FLYWCH transcription factor 2)
- nab-1 (Neurabin-1)
- mig-15 (Serine/threonine-protein kinase mig-15)
